Organism: Homo sapiens
Source: RegNetwork

Targets (437):
DCTN2, ERCC6L, SMIM24, NOX4, GTSE1, GCDH, KIAA0319L, MIR195, ECRG4, ZMYM3, PCDH9, IPO13, GJB4, AFF3, MIR5010, SIPA1, CDHR4, PDE4D, NRAS, UROC1, KIFC2, TTC9, HSD52, FEZF1, SH2D3C,
NRADDP, AJUBA, EP300, MARK3, FAM181B, TRERF1, SAPCD1, MIR5193, MIR3606, SNORD49B, MEGF8, E2F4, CAPN3, HAPLN1, KCNE5, YIF1A, COG1, TXNRD3, SNORD65, MARVELD3, MIR329-2, MCTP2, CYB561D1, NR3C1, NCKAP5L,
HELT, MYOM1, MIR329-1, MIR497, SCAMP3, MIR3655, SEMA4G, KCNH4, HINT2, WNT5A, GPSM3, SPACA5B, ZAP70, RNF5, MIP, SPACA5, MIR4751, ZFHX4-AS1, SPIB, AP1B1, FBXO36, MIR362, PRR36, SUOX, CRELD1,
NOS2, ZSCAN10, MIR103B1, ASPHD1, SNRPD2, MRPL35, SEZ6, SERPINC1, MIR219B, ENO3, TP53BP1, TMEM256, SPEM1, MED8, TMEM82, MIR718, PANK4, CARD10, ACKR3, NLGN1, CRMP1, HEY1, MIR660, ATP1A3, MIR765,
FZD4, POU5F1, CYP26C1, DGKI, ESRP2, FLOT1, MIR2276, RHD, NOP14-AS1, NTRK1, ECEL1, HTR1B, MANF, NEURL2, HIGD1B, SNORD49A, PAX4, MIR1197, AQP7, MIR500B, SRR, C12orf57, BICDL2, OLIG2, TFAP2A,
TFRC, LINC00324, PHLDB3, EPS8L3, ARPC4, ATP6V0B, TMEM198B, CCL2, NLGN3, RGS19, PHLPP1, SLC27A4, PRUNE1, SDHB, WDR43, PIK3R3, MIR380, SERPINF2, SEPTIN4, HOXB6, TET3, CYFIP1, PHACTR3, IK, E2F1,
TMEM222, FAM167A, SLC6A14, RHOF, RRP36, TMEM178A, USP2, SLC7A8, SETD2, ZNFX1, RNF5P1, DGAT2, NR4A1, TMEM170B, ZPBP, DNM2, ADAMTS9, CNPPD1, HSPE1-MOB4, PRKAR2B, TNNI1, MIR4647, EHBP1, C1QL4, MEA1,
RC3H2, NR2F6, CSRP1, MYOD1, GAL3ST1, LOC100130880, IRX2-DT, TLCD2, MARCKSL1, RDH10, ALOX5AP, PIK3R1, SEPTIN10, SCX, HOTAIR, NCKIPSD, FGF11, C11orf68, GLI1, SCARNA13, SNCG, EPSTI1, GBF1, MMP2, BAG6,
DBP, ASIC2, ACVR1C, KCNQ3, BCL11A, AVPI1, HOXB7, WWP2, DYNC1I2, FAM50A, ITIH3, COL9A1, ZNF668, MIR22, HES5, DUSP4, LKAAEAR1, FOXE3, MIR4726, FLJ12825, CPSF6, MAN2B1, NCOR2, RBFOX1, NEUROG1,
AP5B1, DAPK2, TMEM255A, MIR497HG, MIR22HG, TRIM10, NDST2, TRPS1, HEY2, DROSHA, C17orf107, SLC35G6, DGAT1, PHF23, TAFA5, DCANP1, HDAC1, CHERP, HOXC10, HSPA1L, MUTYH, DHX35, SLC35E1, MIR758, RBM12B-AS1,
UBE2I, MMP28, ZMYND10, CACNA1G-AS1, TMEM8B, PACS2, HGFAC, GPA33, BATF2, ELMO3, CDH23, NRN1L, CLRN1-AS1, BCL11B, MID1, WDR88, ADGRA2, SMARCD3, MPL, FNDC5, CCDC154, CCDC9B, PPIA, DUSP29, SQSTM1,
OR10C1, YARS2, CACNA1G, NTS, HCRT, TMEM256-PLSCR3, PLA2G4B, FLT1, HNRNPA3P1, ANO8, HSPE1, RHBDL3, RIMS4, SNHG29, MIR187, SLURP1, PRR12, LOC91450, NIPBL, ABCD1, REEP3, KLHL28, EML3, ACTG1P20, C19orf73,
HLX, NREP, BMPR1B, NR5A2, TRAPPC2, ZNF436, PPFIA3, MIR411, WHR1, MIR3666, OR5AU1, ADAM1A, TMEM174, MBD3L1, KCTD11, CFL2, TUT4, MIR501, TRIM24, ABHD14A, TEX55, FOXD3, DNASE1L3, EVX1, RHO,
FGFR2, MIR4664, GUCY2D, ARPC4-TTLL3, NOS3, HOMER2, ECEL1P2, ITFG1, NEU3, MVP, FFAR1, SEMA3F, ASPRV1, SH3RF2, CELF3, PLXNA1, CCDC148, DLX1, HBB, SHLD1, PIAS1, STYXL1, RFLNB, SACK1H, CLDN2,
RNF181, ZBTB32, ARID5B, CHRD, LURAP1L, PLEC, TENT5A, MIR608, LPCAT4, NTMT1, ELF4, SNHG10, TPPP3, HIPK3, AGPAT1, EFS, XPR1, SLC22A12, NAV2, BACH1, MIR4639, ESRRG, SPATA25, TLK2, ZNF148,
CLCF1, RUSC1-AS1, INA, WT1-AS, KIF3C, WNK4, WAS, MIR323A, RHOC, NLGN2, ESM1, MT4, AOX2P, CIZ1, DDR1, FES, MIR196B, LOXL1-AS1, MIR499B, IRAK1, MIR500A, ARHGEF25, LCAT, SHH, HIP1,
HOXA10, MIR299, MPPED2, LINC00222, NKAIN2, RASIP1, QPCTL, CNOT6, WNT2B, MYL1, GANAB, TIMM8B, HNF4G, SPINK7, ORAI3, TCEA3, ANP32A-IT1, MIR208A, ZDHHC9, ATAT1, PPARA, ANO7, ABHD14A-ACY1, RPRD2, ARHGAP36,
TMEM95, LOXL1, LIX1L, SKIL, MIR1915, BLNK, SIX3, DVL2, PLAU, HMGXB3, MARVELD1, PKD1P1

Regulator: NR2F2 (nuclear receptor subfamily 2 group F member 2)
